iModulon: cydABTE iModulon
Species: Salmonella enterica Typhimurium LT2
Database: iModulonDB, dataset core
Category: Uncharacterized
Method: independent component analysis of an RNA expression compendium
Expression variance explained: 0.40%

Member genes:
- cydA (STM0740): cytochrome d terminal oxidase, polypeptide subunit I [Energy production and conversion]
- cydB (STM0741): cytochrome d terminal oxidase polypeptide subunit II [Energy production and conversion]
- ybgT (STM0742): putative outer membrane lipoprotein [Function unknown]
- ybgE (STM0743): putative inner membrane lipoprotein [Function unknown]
- ydfZ (STM1509): putative cytoplasmic protein [Function unknown]
